Structure: primary palate epithelium
Species: Mus musculus
Database: Alliance of Genome Resources curated wild-type expression
Identifier: EMAPA:17643
Parent terms: is a oral region epithelium; part of primary palate
Aspect: anatomical structure

Genes expressed here (40):
- Amer1 (APC membrane recruitment 1): (TS23, RNA in situ) PMID:20503382; (TS22, RNA in situ) PMID:20503382
- Anxa1 (annexin A1): (TS21, immunohistochemistry) PMID:8719346; (TS23, immunohistochemistry) PMID:8719346
- Anxa2 (annexin A2): (TS23, immunohistochemistry) PMID:8719346; (TS21, immunohistochemistry) PMID:8719346
- Anxa4 (annexin A4): (TS23, immunohistochemistry) PMID:8719346; (TS21, immunohistochemistry) PMID:8719346
- Anxa5 (annexin A5): (TS21, immunohistochemistry) PMID:8719346; (TS23, immunohistochemistry) PMID:8719346
- Anxa6 (annexin A6): (TS21, immunohistochemistry) PMID:8719346
- Arhgap29 (Rho GTPase activating protein 29): (TS22, immunohistochemistry) PMID:28817352
- Bgn (biglycan): (TS21, RNA in situ) PMID:12666199
- Ceacam1 (CEA cell adhesion molecule 1): (TS23, immunohistochemistry) PMID:8896983
- Cyp26a1 (cytochrome P450, family 26, subfamily a, polypeptide 1): (TS20, RNA in situ) PMID:10354487
- Dcn (decorin): (TS22, RNA in situ) PMID:12666199; (TS23, RNA in situ) PMID:12666199; 1 more
- Efnb1 (ephrin B1): (TS22, RNA in situ) PMID:19032981
- Efnb2 (ephrin B2): (TS22, RNA in situ) PMID:19032981
- Efnb3 (ephrin B3): (TS22, RNA in situ) PMID:19032981
- Fgfr2 (fibroblast growth factor receptor 2): (TS22, RNA in situ) PMID:7655084
- Foxn1 (forkhead box N1): (TS23, RNA in situ) PMID:10559501
- Hoxa2 (homeobox A2): (TS23, RNA in situ) PMID:10789828; (TS21, immunohistochemistry) PMID:10789828; 8 more
- Jag2 (jagged 2): (TS23, RNA in situ) PMID:25104574; (TS23, RNA in situ) PMID:20549719; 3 more
- Krt17 (keratin 17): (TS22, RNA in situ) PMID:25104574
- Krt6a (keratin 6A): (TS22, RNA in situ) PMID:25104574; (TS23, RNA in situ) PMID:25104574
- Mafb (MAF bZIP transcription factor B): (TS22, immunohistochemistry) PMID:20436469
- Mmp13 (matrix metallopeptidase 13): (TS22, RNA in situ) PMID:20549719; (TS23, RNA in situ) PMID:20549719; 1 more
- Parp9 (poly (ADP-ribose) polymerase family, member 9): (TS22, RNA in situ) PMID:18069692
- Pitx1 (paired-like homeodomain transcription factor 1): (TS21, RNA in situ) PMID:9226452; (TS23, RNA in situ) PMID:9226452
- Prkar2b (protein kinase, cAMP dependent regulatory, type II beta): (TS21, immunohistochemistry) PMID:7775586; (TS22, immunohistochemistry) PMID:7775586; 1 more
- Rgs19 (regulator of G-protein signaling 19): (TS22, RNA in situ) PMID:22841956
- Runx1 (runt related transcription factor 1): (TS21, RNA in situ) PMID:19000669; (TS23, RNA in situ) PMID:19000669
- Runx3 (runt related transcription factor 3): (TS22, RNA in situ) PMID:16761282; (TS21, knock-in reporter) PMID:16761282; 4 more
- Scube3 (signal peptide, CUB domain, EGF-like 3): (TS20, RNA in situ) PMID:17258941; (TS22, RNA in situ) PMID:17258941
- Shh (sonic hedgehog signaling molecule): (TS21, RNA in situ) PMID:24689077
- Smad2 (SMAD family member 2): (TS22, immunohistochemistry) PMID:12815624
- Smad3 (SMAD family member 3): (TS23, immunohistochemistry) PMID:12815624
- Specc1l (sperm antigen with calponin homology and coiled-coil domains 1-like): (TS21, immunohistochemistry) PMID:31943082; (TS22, immunohistochemistry) PMID:31943082
- Sult2a1 (sulfotransferase family 2A, dehydroepiandrosterone (DHEA)-preferring, member 1): (TS22, RNA in situ) PMID:30452639
- Tgfbr1 (transforming growth factor, beta receptor I): (TS22, immunohistochemistry) PMID:10433915
- Tgfbr2 (transforming growth factor, beta receptor II): (TS22, immunohistochemistry) PMID:10433915
- Trp63 (transformation related protein 63): (TS22, immunohistochemistry) PMID:31943082; (TS21, immunohistochemistry) PMID:31943082
- Twist1 (twist basic helix-loop-helix transcription factor 1): (TS23, immunohistochemistry) PMID:18697225
- Vsnl1 (visinin-like 1): (TS23, immunohistochemistry) PMID:22138150
- Wnt3 (WNT family member 3): (TS21, RNA in situ) PMID:32390226
